Organism: Drosophila melanogaster
Source: FlyEnrichr library GO Biological Process GeneRIF Predicted zscore
Set type: genes predicted for the term from their co-expression with genes already linked to it

Genes (40):
wde, DCP2, Delta, crb, rump, ci, Psi, Tollo, Inx2, Set8, Ptp69D, Wnt5, S, Top2, pzg, zld, Cep135, ed, jing, sdk, N, CBP, chm, Utx, grh,
ADD1, dlp, brat, pon, sstn, Sfmbt, chif, shg, PlexB, gukh, psq, CtBP, trn, Gug, fz

Set: protein localization to plasma membrane (GO:0072659)
